vitamin E biosynthetic process
Mus musculus, Gene Ontology annotations

The chemical reactions and pathways resulting in the formation of vitamin E, tocopherol, which includes a series of eight structurally similar compounds. Alpha-tocopherol is the most active form in humans and is a powerful biological antioxidant.

Identifier: GO:0010189
Synonyms: tocopherol biosynthesis; tocopherol biosynthetic process; vitamin E anabolism; vitamin E biosynthesis; vitamin E formation; vitamin E synthesis
Parent terms: is a vitamin E metabolic process; is a fat-soluble vitamin biosynthetic process
Aspect: biological process
Evidence codes: IMP mutant phenotype

Genes annotated directly (1):
- Pltp (phospholipid transfer protein): acts upstream of or within, IMP (occurs in germ cell of testis) PMID:16467369; IMP (occurs in caput epididymis) PMID:16467369; IMP (occurs in cauda epididymis) PMID:16467369
